Organism: Drosophila melanogaster
Source: FlyBase phenotype annotations (phenotypic class, or the anatomical structure affected)

Genes whose perturbation gives this phenotype (2):
- bnl (branchless): bnl<00857> (embryonic stage) PMID:8978613
- apn (apnoia): apn<43> (second instar larval stage) PMID:30892787

Further genes annotated to more specific terms (3):
esg tkv unpg

Phenotype: tracheal metamere 8
Segmental unit of the tracheal system that is mainly found in abdominal segment 6.
Identifier: FBbt:00005033
Synonyms: Tr8
Parent terms: is a dorsal ectoderm derivative; is a abdominal tracheal metamere
Child terms with annotated genes: embryonic/larval dorsal tracheal branch 8 (2); embryonic/larval ganglionic tracheal branch 8 (2)
